Organism: Saccharomyces cerevisiae S288C
Source: Gene Ontology annotations
Aspect: molecular function
Evidence codes: IDA direct assay; IEA electronic annotation; IMP mutant phenotype

Genes annotated directly (1):
- CTM1: enables, IDA PMID:10791961; IMP PMID:10791961; IEA

GO term: [cytochrome c]-lysine N-methyltransferase activity
Catalysis of the reaction: S-adenosyl-L-methionine + cytochrome c L-lysine = S-adenosyl-L-homocysteine + cytochrome c N6-methyl-L-lysine. This is the addition of a methyl group to the N6 atom of a lysine residue in cytochrome c.
Identifier: GO:0000277
Parent terms: is a protein-lysine N-methyltransferase activity
